Organism: Mus musculus
Source: miEAA, GO Annotations indirect mature

microRNAs (6):
- mmu-miR-34b-5p
- mmu-miR-124-3p
- mmu-miR-340-5p
- mmu-miR-30e-5p
- mmu-miR-15a-5p
- mmu-miR-17-5p

microRNA set: positive regulation of clathrin-dependent endocytosis (GO:2000370)
